# autosomal dominant hypocalcemia

Organism: Homo sapiens
Source: Alliance of Genome Resources disease annotations
Evidence codes: IAGP association of genotype and phenotype; IEA electronic annotation

A metal metabolism disorder characterized by autosomal dominant inheritance of variable degrees of hypocalcemia with normal to low levels of parathyroid hormone.

Associated genes (5):
- AMELX (amelogenin X-linked): marker via orthology, IEA based on Amelx (Rno)
- AMELY (amelogenin Y-linked): marker via orthology, IEA based on Amelx (Rno)
- BGLAP (bone gamma-carboxyglutamate protein): marker via orthology, IEA based on Bglap (Rno)
- CASR (calcium sensing receptor): implicated, IAGP PMID:7874174; IAGP PMID:8813042; IAGP PMID:20501971
- PTH (parathyroid hormone): marker via orthology, IEA based on Pth (Rno)

Further genes annotated to more specific terms (2):
GNA11 FAM111A

Identifier: DOID:0090109
Synonyms: HYPOC
Parent terms: is a autosomal dominant disease; is a metal metabolism disorder; is a Hypocalcemia
Child terms with annotated genes: Kenny-Caffey syndrome type 2 (1); autosomal dominant hypocalcemia 1 (1); autosomal dominant hypocalcemia 2 (1)
